Phenotype: growth in exponential phase: increased (glutathione)
Species: Saccharomyces cerevisiae S288C
Database: Saccharomyces Genome Database phenotype annotations
Parent terms: is a growth in exponential phase: increased

Genes whose perturbation gives this phenotype (1):
- LTV1 (ribosome biogenesis protein LTV1): null, homozygous diploid, rich media (YPD), addition of exogenous GSH, an antioxidant, enhances the growth of the null mutant relative to wt PMID:42340369
